Gene set: ND4
Species: Homo sapiens
Database: Enrichr library BioPlex 2017
Set type: proteins that physically interact with the named protein or belong to its complex
Resource: http://bioplex.hms.harvard.edu/

Genes (14):
- ECSIT (ECSIT signaling integrator)
- FPR2 (formyl peptide receptor 2)
- LPAR1 (lysophosphatidic acid receptor 1)
- NDUFA13 (NADH:ubiquinone oxidoreductase subunit A13)
- NDUFA8 (NADH:ubiquinone oxidoreductase subunit A8)
- NDUFB11 (NADH:ubiquinone oxidoreductase subunit B11)
- NDUFB5 (NADH:ubiquinone oxidoreductase subunit B5)
- NDUFS3 (NADH:ubiquinone oxidoreductase core subunit S3)
- NDUFS6 (NADH:ubiquinone oxidoreductase subunit S6)
- NDUFS7 (NADH:ubiquinone oxidoreductase core subunit S7)
- POMK (protein O-mannose kinase)
- TACR1 (tachykinin receptor 1)
- VIPR2 (vasoactive intestinal peptide receptor 2)
- YIPF3 (Yip1 domain family member 3)
